Long-chain Fatty Acid Binding (GO:0036041)
Homo sapiens, Enrichr library GO Molecular Function 2026

Set type: genes annotated to a Gene Ontology molecular function
Resource: http://www.geneontology.org/

Genes (9):
- FABP9 (fatty acid binding protein 9)
- PRR7 (proline rich 7, synaptic)
- FABP4 (fatty acid binding protein 4)
- FABP3 (fatty acid binding protein 3)
- OXER1 (oxoeicosanoid receptor 1)
- PPARD (peroxisome proliferator activated receptor delta)
- SCP2 (sterol carrier protein 2)
- UCP1 (uncoupling protein 1)
- FABP2 (fatty acid binding protein 2)
